embryonic/larval frontal nerve
Drosophila melanogaster, FlyBase phenotype annotations (phenotypic class, or the anatomical structure affected)

Unpaired larval nerve that travels in the median cleft between the dorsal pharyngeal muscles (Campos-Ortega and Hartenstein, 1997). Fine fibers from this nerve innervate these muscles (Schoofs et al., 2010). It is connected to the frontal ganglion (frontal nerve junction) (Schoofs et al., 2010).

Identifier: FBbt:00002630
Synonyms: FN; FrN
Parent terms: is a frontal nerve

Genes whose perturbation gives this phenotype (2):
- Dscam1 (Down syndrome cell adhesion molecule 1): Dscam1<05518> (embryonic stage) PMID:36454543
- Ret (Ret oncogene): Ret<LM2> (embryonic stage) PMID:29361562; Ret<LM3> (embryonic stage) PMID:29361562; Ret<LM1> (embryonic stage) PMID:29361562
